# DABRAFENIB

Organism: Homo sapiens
Source: DGIdb

Targets (26):
- CD274 (CD274 molecule): JAX-CKB
- BRAF (B-Raf proto-oncogene, serine/threonine kinase): inhibitor; CGI, CIViC, COSMIC, CancerCommons, ChEMBL, ClearityFoundationClinicalTrial, DoCM, FDA, GuideToPharmacology, JAX-CKB, MyCancerGenome, MyCancerGenomeClinicalTrial, OncoKB, PharmGKB, TALC, TTD, TdgClinicalTrial
- PIK3CA (phosphatidylinositol-4,5-bisphosphate 3-kinase catalytic subunit alpha): JAX-CKB
- EZH2 (enhancer of zeste 2 polycomb repressive complex 2 subunit): CIViC
- HRAS (HRas proto-oncogene, GTPase): PharmGKB
- AKT1 (AKT serine/threonine kinase 1): CIViC
- MAP2K2 (mitogen-activated protein kinase kinase 2): inhibitor; CIViC, MyCancerGenomeClinicalTrial
- MAP2K3 (mitogen-activated protein kinase kinase 3): inhibitor; MyCancerGenomeClinicalTrial
- NF1 (neurofibromin 1): CIViC
- MAP2K5 (mitogen-activated protein kinase kinase 5): inhibitor; MyCancerGenomeClinicalTrial
- HLA-DRB1 (major histocompatibility complex, class II, DR beta 1): PharmGKB
- MAP2K7 (mitogen-activated protein kinase kinase 7): inhibitor; MyCancerGenomeClinicalTrial
- PTEN (phosphatase and tensin homolog): JAX-CKB
- EML4 (EMAP like 4): JAX-CKB
- ATXN1L (ataxin 1 like): CIViC
- ALK (ALK receptor tyrosine kinase): JAX-CKB
- RAC1 (Rac family small GTPase 1): CIViC
- NRAS (NRAS proto-oncogene, GTPase): CIViC, JAX-CKB, PharmGKB
- CDKN2A (cyclin dependent kinase inhibitor 2A): CIViC, JAX-CKB
- MAP2K6 (mitogen-activated protein kinase kinase 6): inhibitor; MyCancerGenomeClinicalTrial
- TP53 (tumor protein p53): JAX-CKB
- G6PD (glucose-6-phosphate dehydrogenase): CGI, FDA, PharmGKB
- MITF (melanocyte inducing transcription factor): CIViC
- MAP2K1 (mitogen-activated protein kinase kinase 1): inhibitor; CIViC, JAX-CKB, MyCancerGenomeClinicalTrial
- KRAS (KRas proto-oncogene, GTPase): PharmGKB
- MAP2K4 (mitogen-activated protein kinase kinase 4): inhibitor; MyCancerGenomeClinicalTrial
